# MKRN1 human tf ARCHS4 coexpression

Organism: Homo sapiens
Source: Enrichr library ARCHS4 TFs Coexp
Set type: genes whose expression correlates most with the named gene across public RNA-seq samples
Resource: http://amp.pharm.mssm.edu/archs4

Genes (299):
AC011816.1, AC013264.1, AC017035.2, AC096921.2, ACAP2, ADGRE2, ADGRE3, ADIPOR1, AGO4, AGTPBP1, AHNAK, AHSP, AKAP13, AKNA, ALAS2, ANKRD13A, ANKRD44, AOAH, AP000769.1, APAF1, APBB1IP, APOL6, ARAP1, ARFGEF1, ARHGAP25,
ARHGAP26, ARHGAP30, ASCC2, ATM, ATP11B, ATP5MC2P3, BACH1, BAG1, BCL2L1, BLTP1, BNIP3L, BOD1L1, BPGM, BRWD3, BTN3A1, BTN3A3, C11orf21, C9orf78, CAB39, CARD8, CASP4, CASP8, CBL, CCDC117, CCR3,
CDC34, CDC42SE1, CFLAR, CHST15, CLEC12A, CLEC7A, CPPED1, CR1, CR1L, CREBRF, CTB-133G6.1, CTD-2207O23.3, CTSS, CYBB, CYLD, CYTH4, CYTIP, DAZL, DCAF12, DDX17, DDX60L, DENND3, DMTN, DMXL2, DOCK11,
DOCK2, DOCK5, DOCK8, DPYD, E2F3P1, EIF4E3, EPB41, EPB42, ERBIN, ETS1, FAM162B, FBXL5, FBXO7, FBXO9, FCGR3B, FECH, FGL2, FKBP8, FOXO3, FOXO4, FPR2, FRAT2, FYB1, GBP2, GBP5,
GCA, GIMAP4, GIMAP8, GLT1D1, GMPR, GOLGA5P1, GPCPD1, GPR174, GSPT1, GVINP1, GYPC, HBM, HCG27, HCK, HCLS1, HEATR5B, HECA, HEMGN, HERC1, HERC5, HLA-E, HORMAD1, HSPE1P18, IFIT1B, IGF2R,
IKZF1, IL17RA, IL6R, IL7R, INSYN2B, IQGAP1, ITGA4, ITSN2, JAK1, JAK2, JAML, JAZF1, KAT2B, KAT6A, KCNE3, KDM7A, KLF3, KY, LITAF, LNPEP, LPIN2, LRRK2, LUZP4, LYN, LYST,
MAP2K3, MAP3K1, MAPK14, MARF1, MARK3, MBNL1, MBNL3, MCL1, MCTP2, MEFV, MEGF9, MIMS2, MNDA, MORC3, MPP1, MTND5P24, MXD1, MXI1, MYCBP2, MYO1F, NAIP, NCF2, NCOA2, NCOA4, NDEL1,
NHSL2, NIBAN1, NIPBL, NLRC4, OGFRL1, OR2W3, OSBP2, OSBPL8, OXNAD1, PARP14, PARP8, PCGF5, PCNX1, PDSS1P1, PHOSPHO1, PICALM, PIK3CD, PIM1, PIP4K2A, PLBD1, PLCL2, PLXNC1, PPM1A, PPP3R1, PREX1,
PRKCB, PTPN12, PTPRC, PTPRJ, R3HDM4, RABGAP1L, RASSF2, RBBP8P1, RBL2, RBM33, RBM38, RESF1, RIOK3, RIPOR2, RNF10, RNF11, RNF149, RNF213, RP11-686D22.10, RP11-814E24.3, SAMD9, SAMD9L, SAMHD1, SEMA4D, SESN3,
SETX, SHOC1, SIAH2, SIRPB2, SLC12A6, SLC25A37, SLC25A39, SLFN5, SMAP2, SMCHD1, SMG1, SMG1P2, SNCA, SNRK, SORL1, SP100, SP140, SP3, SPATA20P1, SPECC1, SPG11, SPOPL, SSH2, STARD5, STK10,
STK38, STK4, STRADB, SYNE1, SYNE2, TBCEL, TCP11L2, TECPR2, TENT5C, TET2, THEMIS2, TLDC2, TLN1, TLR1, TLR4, TLR6, TLR8, TMEM14EP, TMEM154, TNFRSF10C, TRAK2, TRANK1, TREML4, TRIM58, TRIP12,
TUT7, TXNIP, UBE2H, UBR2, UBXN6, USP12, USP15, USP32, USP34, UTRN, VCPIP1, VN1R87P, VNN2, VPS13C, WDR26, WIPF1, WNK1, XK, XPO6, XRN1, YBX3, YOD1, ZDHHC4P1, ZNF831
